# SLC25A1

Organism: Homo sapiens
Source: miEAA, NPInter mature

microRNAs (24):
- hsa-miR-92b-3p
- hsa-miR-615-3p
- hsa-miR-877-3p
- hsa-miR-589-3p
- hsa-miR-1302
- hsa-miR-105-3p
- hsa-miR-1911-3p
- hsa-miR-449b-3p
- hsa-miR-1972
- hsa-miR-324-3p
- hsa-miR-597-5p
- hsa-miR-4269
- hsa-miR-125b-5p
- hsa-miR-1908-5p
- hsa-miR-744-3p
- hsa-miR-663a
- hsa-miR-1266-5p
- hsa-miR-1246
- hsa-miR-548v
- hsa-miR-876-3p
- hsa-miR-1538
- hsa-miR-4298
- hsa-miR-3131
- hsa-miR-490-3p
